Organism: Homo sapiens
Source: Rat Genome Database disease ontology annotations
Evidence codes: IAGP association of genotype and phenotype

Genes annotated directly (1):
- ADNP (activity dependent neuroprotector homeobox): IAGP from ClinVar

Further genes annotated to more specific terms (3):
- KDM5B (lysine demethylase 5B)
- SCN5A (sodium voltage-gated channel alpha subunit 5)
- SNRNP200 (small nuclear ribonucleoprotein U5 subunit 200)

Disease: Bundle-Branch Block
A form of heart block in which the electrical stimulation of HEART VENTRICLES is interrupted at either one of the branches of BUNDLE OF HIS thus preventing the simultaneous depolarization of the two ventricles.
Identifier: DOID:9003912
Synonyms: anterior fascicular block; bundle branch blocks; fascicular block; left bundle-branch block; posterior fascicular block
Parent terms: is a Heart Block
Child terms with annotated genes: progressive familial heart block type IA (1); right bundle branch block (3)
